glomerular filtration rate
Homo sapiens, Harmonizome dataset GAD Gene-Disease Associations

measurement of the flow rate of filtered fluid through the kidney, calculated either by comparative measurements of substances in the blood and urine, or estimated from a blood test (Experimental Factor Ontology, EFO_0005208)

Set type: disease
Association: gene-disease associations curated from genetic association studies
Measurement: genetic association by data aggregation from genome-wide association and other genetic association studies

Genes (43):
ADAM10, ANK3, ASAP1, CD96, CELF2, CFAP58, CHRM3, CRAT, CXCL13, DCC, DLGAP5, DNAH7, FAM107B, FHIT, FMNL2, FUT9, IL17F, KCNH1, KDM5C, KIF21B, LGR5, MARCHF1, NAALADL2, NPAS3, NTNG1,
NTRK2, PCNT, PKN2, PRKCH, PTPRD, RNF220, SESN1, SGCZ, SGIP1, SLC14A2, SLC4A4, SNX31, SYT14, TENM4, TRIM4, ZMYM4, ZNF385D, ZNRF3
